BIOCARTA_MPR_PATHWAY
Mus musculus, MSigDB 2026.2.Mm, BioCarta pathways

How Progesterone Initiates the Oocyte Maturation. Progesterone (Pg) binds to both intracellular iPR and plasma membrane- bound mPR. (Right Top) After binding to Pg, iPR is recruited to the membrane associated protein tyrosine kinase p60c- src, which induces activation of the MAPK signaling pathway. This results in activation of p90Rsk and the subsequent phosphorylation and inactivation of Myt1, which favors formation of the activated cell cycle complex cyclin B-Cdc2. Activation of cyclin B-Cdc2 causes breakdown of the germinal vesicle and the initiation of oocyte maturation. (Left). In contrast, binding of Pg to mPR leads to inhibition of adenylyl cyclase (AC) through activation of Gi or inhibition of Gs. This leads to a decrease in the cAMPdependent kinase PKA, which relieves inhibition of Cdc25C (the phosphatase that dephosphorylates and activates cyclin B-Cdc2) and also indirectly promotes the activation of MAPK signaling. PKA also regulates the initiation of oocyte maturation through other effects that are independent of PKA activity.

Members (18):
Acta1, Adcy1, Cap1, Ccnb1, Cdc25c, Cdk1, Hras, Mapk1, Mapk3, Myt1, Pgr, Pin1, Prkacb, Prkar1a, Prkar1b, Prkar2a, Prkar2b, Rps6ka1
